# lipid metabolic process

Organism: Schizosaccharomyces pombe
Source: Gene Ontology annotations
Aspect: biological process
Evidence codes: IBA biological aspect of ancestor; IEA electronic annotation; ISO sequence orthology; NAS non-traceable author statement

The chemical reactions and pathways involving lipids, compounds soluble in an organic solvent but not, or sparingly, in an aqueous solvent. Includes fatty acids; neutral fats, other fatty-acid esters, and soaps; long-chain (fatty) alcohols and waxes; sphingoids and other long-chain bases; glycolipids, phospholipids and sphingolipids; and carotenes, polyprenols, sterols, terpenes and other isoprenoids.

Genes annotated directly (7):
- osh42 (oxysterol binding protein): involved in, NAS
- osh41 (oxysterol binding protein): involved in, NAS
- rog1 (lipase): involved in, IBA
- app1 (actin cortical patch protein): involved in, IBA
- htr12 (serine protease): involved in, ISO
- oss1 (oxysterol binding protein): involved in, NAS
- SPOM_SPAC22H12.03 (hydrolase): involved in, IBA

Genes annotated directly: involved in, IEA (22):
- scs7 (sphingolipid alpha-hydroxylase)
- ole1 (acyl-coA desaturase)
- pdf1 (palmitoyl protein thioesterase/ dolichol pyrophosphate phosphatase fusion protein Pdf1)
- nte1 (lysophospholipase)
- SPOM_SPBC16A3.12C (triglyceride lipase-cholesterol esterase)
- SPOM_SPAC9.08C (steroid reductase)
- sgp1 (sphingosine-1-phosphate phosphatase)
- atg15 (autophagy-associated lipase Atg15)
- plc1 (phosphoinositide phospholipase C Plc1)
- ptl2 (triacylglycerol lipase)
- syj1 (inositol-1,4,5-trisphosphate 5-phosphatase 1)
- ptl1 (triacylglycerol lipase Ptl1)
- SPOM_SPBC14C8.15 (triglyceride lipase-cholesterol esterase)
- gde1 (glycerophosphoryl diester phosphodiesterase Gde1)
- dfg10 (steroid dehydrogenase)
- SPOM_SPBC409.18 (phosphatidic acid phosphatase)
- tsc13 (enoyl reductase)
- plh1 (phospholipid--diacylglycerol acyltransferase Plh1)
- dsd1 (dihydroceramide delta-4 desaturase)
- aur1 (inositol phosphorylceramide synthase Aur1)
- ptl3 (triacylglycerol lipase)
- pgc1 (glycerophosphoryl diester phosphodiesterase)

Further genes annotated to more specific terms (192):
erg7, erg32, ale1, phs1, dlp1, gpi16, ppt2, imt1, cwh43, SPOM_SPCC594.04C, tsc3, erg4, dga1, lip5, pgs1, erg10, arv1, lsb6, gpi3, SPOM_SPAPB2B4.06, SPOM_SPBPJ4664.05, gpi12, SPOM_SPAC227.19C, oca8, cbr1,
gpi10, acb1, elo1, psd3, sct1, bbl1, SPOM_SPBC4.06, cho1, erg26, gpi15, kei1, its8, are1, say1, pik1, pga3, ptn1, pcy1, fps1, gpi13, fig4, cld1, the4, fas1, syj2,
dps1, acl1, dpm1, gwt1, plb2, fah1, pvg2, erg11, etf1, cem1, acl2, etf2, htd2, idi1, atg6, fit1, ins1, the13, hmg1, erg28, ned1, smp3, hcs1, cho2, SPOM_SPAPB1A10.07C,
hac1, ect1, eki1, gpi18, gpi7, SPOM_SPCC1672.09, mct1, lag1, psd1, lsd90, dap1, nus1, svf1, gpc1, erg27, lcb1, pld1, gpi14, oar2, vps38, erg8, mug84, its3, mgl1, lcf2,
sur2, cut6, gab1, gpi17, pga1, pps1, SPOM_SPCC1020.13C, erg9, SPOM_SPBC1348.10C, SPOM_SPAC4H3.09, gup1, erg5, ice2, arg82, SPOM_SPAC20G8.02, erg6, ncs1, plb1, are2, SPOM_SPAC57A10.08C, gpi2, gep4, svf2, vac7, mlg1,
SPOM_SPCC1450.15, rer2, slc1, pcs60, SPOM_SPAC630.12, erg2, fas2, ipk1, erg25, ptp4, sec59, lcb4, pbn1, imt3, pik3, plg7, lip2, psd2, erg24, ept1, plb4, imt2, stt4, inp53, vac14,
gaa1, gpi8, tam41, plb5, cyb502, elo2, lcf1, fah2, tol1, etr1, ymr1, ifa38, orm1, pis1, SPOM_SPAC4H3.08, plb3, vps66, kcs1, erg1, ccr1, lcb2, ppt1, sac12, erg12, fab1,
spo9, ayr2, css1, erg31, SPOM_SPAPB1A11.02, gpi1, ayr1, lac1, ted1, myr1, crd1, dpm3, efr3, dpm2, mpo1, mvd1, sac11

Identifier: GO:0006629
Synonyms: lipid metabolism
Parent terms: is a primary metabolic process
Child terms with annotated genes: fatty acid metabolic process (38); neutral lipid metabolic process (12); phospholipid metabolic process (118); sphingolipid metabolic process (30); isoprenoid metabolic process (18); steroid metabolic process (34); lipid biosynthetic process (165); lipid catabolic process (29); lipid modification (14); glycerolipid metabolic process (103); fatty acid derivative metabolic process (3); liposaccharide metabolic process (41)
